# anchored component of presynaptic active zone membrane

Organism: Homo sapiens
Source: SynGO expert annotations, shown on human orthologs

Genes annotated directly (8):
- CACNA2D3 (calcium voltage-gated channel auxiliary subunit alpha2delta 3): (Cultured neurons, Over-expression, Super resolution) PMID 30683685
- FLOT2 (flotillin 2): (Intact tissue, Antibody, Mass-spectrometry, Biochemical fractionation) PMID 23622064
- CPLX3 (complexin 3): (Intact tissue, Cultured neurons, Non-neuronal tissue, Cell-free system, Genetic transformation, Over-expression, Antibody, Confocal, Western blot, Biochemical fractionation, IP + WB/MSMS) PMID 15911881
- NTNG1 (netrin G1): (Intact tissue, Antibody, Electron Microscopy) PMID 25411505
- NTM (neurotrimin): (Intact tissue, Antibody, Electron Microscopy) PMID 12373100
- CACNA2D2 (calcium voltage-gated channel auxiliary subunit alpha2delta 2): (Cultured neurons, Over-expression, Super resolution) PMID 30683685
- NTNG2 (netrin G2): (Intact tissue, Antibody, Electron Microscopy) PMID 25411505
- CACNA2D1 (calcium voltage-gated channel auxiliary subunit alpha2delta 1): (Cultured neurons, Over-expression, Super resolution) PMID 30683685; (Intact tissue, Antibody, Electron Microscopy) PMID 19339603

Identifier: GO:0099029
Parent terms: under presynaptic active zone membrane
